Organism: Homo sapiens
Source: ChEA3 tissue library, ovary
Content: genes co-expressed with the factor in samples of this tissue

Co-expressed genes (300):
SNRNP200, PBX2, UPF1, SETD1A, CAD, PRRC2A, RGS12, CBX2, LTBP4, SOX12, ISYNA1, SLC4A2, EHMT2, SRCAP, RGL2, CCDC8, FKBP8, MTMR4, PTOV1, TMEM59L, CTXN1, RNF40, LAMB2, ATP8B2, FBXL19,
PRRC2B, TNPO2, HYAL2, ARHGAP39, RNF187, DDX39B, CHST10, DVL2, CAMKK2, CHPF2, PTK7, CASKIN2, OBSCN, PLXNB1, RACK1, CRTC1, TYK2, AXIN2, RAB11B, SEMA4C, EIF4A1, HDAC5, TBC1D16, AL589743.1, MAN2C1,
LARGE2, BOC, ABHD8, PTBP1P, NISCH, UBE2O, LEMD2, FBN3, CTBP1, GTF3C1, STK25, PPY, JRK, TONSL, RING1, CUL7, TMEM94, FUS, UBTF, PCDHB5, ILF3, OPN4, HOOK2, SLC38A10, MAZ,
KLHL26, LRRC14, AGAP3, MTND4P24, CBS, ZNF446, EFNA2, MTCL2, GAA, SLC35E2B, ALPL, HNRNPA0, IFT140, PPP1R9B, CLDN5, DGCR8, NR2F6, PDIA2, NAB2, EP400, AC093838.4, CTDSP2, RUSF1, SLC17A9, FZD2,
SKI, VARS1, RNF31, MAU2, PTPRS, PKN1, BAHCC1, TRRAP, SERPINH1, SELENON, LRRN2, ZKSCAN8, LRRC56, CRAMP1, SLC5A6, BAG6, RHPN1, SMARCA4, MYH10, PRR12, CRLF1, PCNX3, ABCB8, TRIM28, GDF11,
ZNF512B, RP11-274M17.1, ACIN1, INPPL1, HCFC1, CPSF1, POLR1A, GIGYF1, GCN1, SRSF1P1, MAEA, TTLL3, EDARADD, ZFTRAF1, PHOX2A, HNRNPA1L3, KLF13, LRP1, CROCC, RP13-1032I1.10, ARMCX2, MAFA, ABCC1, MICAL3, ASPNAT,
SYNGAP1, EXOC7, FASN, POLR3E, DVL3, SGSM2, MED22, ZNF358, GPR153, ASXL1, MCM2, VARS2, DGCR2, AHDC1, REPIN1, CNNM3, MLLT1, MXRA8, OGFOD3, ATXN7L3, CSK, LZTR1, POM121, SRRM2, NES,
PREB, SNRNP70, FAAP100, SNX18P8, KHSRP, PRKCSH, ZMYM3, FAM20C, WIZ, KCTD15, PIGQ, SPTAN1, CEP131, SCAND3, HNRNPU, ABL1, TRIM65, WNT7A, ING5, NEO1, VANGL2, SLC25A23, ARMCX4, MLXIPL, NLGN2,
IGFBP2, CROCCP2, CTB-33G10.1, LRP10, TOR3A, ZNF444, MXD4, ANKS1A, KMT2D, GFY, ZNRF3, LARP1, MARCKSL1, COPG2, ESPNL, RP11-22B23.1, ARID1A, MLLT6, PNMA8A, CDC42EP5, WDR74, RP11-589F5.4, AC007192.4, AARS2, TGFBRAP1,
PKD1P6, IGSF8, JMJD4, AKAP8L, ATP13A1, SORBS3, CLEC18A, ZNF687, STAG3, ARHGEF25, NOP9, DHX34, KANSL3, DUX4L37, TENM4, NPRL3, SPHK2, CREB3L2, IPO4, PRPF8, TAF1D, NEFH, ZDHHC8, MUM1, MAB21L2,
PFAS, D2HGDH, GTF2F1, ARHGEF40, CCNL2, GEMIN4, MIR1915HG, CYP2D6, SIN3B, PLCG1, HBQ1, PGPEP1, ZNF692, HACL2, MAST3, MEGF6, CDC42EP4, MMP23A, ZC3H7B, AEBP1, DDR1, LRRC61, RABL6, DENND4B, ACTR1B,
AP3D1, MYO9B, KCTD13, CACNA1H, ARMC9, ZNF282, FKBP10, LOXL3, C19orf48P, DAG1, SH3BP1, MAP1S, BRAT1, SPON2, FAM90A28P, PCOLCE, CDC5L, COQ8A, FBLN7, CTDSP1, PWWP2AP1, DHX30, MED24, CXADRP3, FBXL6

Transcription factor: ZNF496 (zinc finger protein 496)
